Transcription factor: Smad2 (SMAD family member 2) (part 2 of 4)
Species: Mus musculus
Database: TFLink, small- and large-scale evidence

Targets, continued:
Ect2l, Eda, Edar, Edaradd, Edc3, Edc4, Eddm13, Edem1, Edem2, Edem3, Edf1, Edn1, Ednra, Ednrb, Edrf1, Eea1, Eed, Eef1a1, Eef1akmt1, Eef1akmt2, Eef1akmt3, Eef1akmt4, Eef1b2, Eef1d, Eef1e1,
Eef1g, Eef2, Eef2k, Eef2kmt, Eefsec, Eeig1, Eeig2, Eepd1, Efcab11, Efcab14, Efcab3, Efcab6, Efcab7, Efcab9, Efemp1, Efemp2, Efhb, Efhc1, Efhc2, Efhd1, Efhd2, Efl1, Efna1, Efna2, Efna3,
Efna4, Efna5, Efnb2, Efnb3, Efr3a, Efr3b, Eftud2, Egf, Egfem1, Egfl7, Egfr, Egln1, Egln2, Egr1, Egr2, Egr3, Egr4, Ehbp1, Ehbp1l1, Ehd1, Ehd2, Ehd3, Ehd4, Ehf, Ehmt1,
Ehmt2, Ei24, Eid1, Eid2, Eid2b, Eif1, Eif1a, Eif1ad, Eif1ax, Eif1b, Eif2a, Eif2ak1, Eif2ak3, Eif2ak4, Eif2b1, Eif2b2, Eif2b3, Eif2b4, Eif2b5, Eif2d, Eif2s1, Eif2s2, Eif2s3x, Eif3a, Eif3b,
Eif3c, Eif3d, Eif3e, Eif3f, Eif3g, Eif3h, Eif3i, Eif3j1, Eif3k, Eif3l, Eif3m, Eif4a1, Eif4a2, Eif4a3, Eif4b, Eif4e, Eif4e1b, Eif4e2, Eif4e3, Eif4ebp1, Eif4ebp2, Eif4enif1, Eif4g1, Eif4g2, Eif4g3,
Eif4h, Eif5, Eif5a, Eif5a2, Eif5b, Eif6, Eipr1, Elac1, Elac2, Elapor1, Elapor2, Elavl1, Elavl2, Elavl3, Elf1, Elf2, Elf3, Elf4, Elf5, Elfn1, Elk3, Elk4, Ell, Ell2, Ell3,
Elmo1, Elmo2, Elmo3, Elmod2, Elmod3, Eloa, Elob, Eloc, Elof1, Elovl1, Elovl2, Elovl4, Elovl5, Elovl6, Elovl7, Elp1, Elp2, Elp3, Elp4, Elp5, Elp6, Emb, Emc1, Emc10, Emc2,
Emc3, Emc4, Emc6, Emc7, Emc8, Emc9, Eme1, Eme2, Emg1, Emid1, Emilin1, Emilin3, Eml1, Eml2, Eml3, Eml4, Eml5, Eml6, Emp1, Emp3, Emsy, Emx1, Emx2, En1, En2,
Enah, Enc1, Endod1, Endog, Endov, Eng, Engase, Enho, Enkd1, Enkur, Eno1, Eno2, Eno3, Eno4, Enoph1, Enox1, Enpp3, Enpp4, Enpp5, Ensa, Enthd1, Entpd1, Entpd2, Entpd5, Entpd6,
Entpd7, Entr1, Entrep1, Entrep2, Entrep3, Eny2, Eogt, Eomes, Ep300, Ep400, Epas1, Epb41, Epb41l1, Epb41l2, Epb41l3, Epb41l4a, Epb41l4b, Epb41l5, Epc1, Epc2, Epcam, Epg5, Epha1, Epha2, Epha3,
Epha5, Epha6, Epha7, Epha8, Ephb1, Ephb3, Ephb4, Ephb6, Ephx1, Ephx2, Ephx4, Epm2aip1, Epn1, Epn2, Epn3, Epo, Epop, Eprs1, Eps15, Eps15l1, Eps8, Eps8l2, Eral1, Erap1, Eras,
Erbb2, Erbb3, Erbb4, Erbin, Erc1, Erc2, Ercc1, Ercc2, Ercc3, Ercc4, Ercc5, Ercc6, Ercc6l, Ercc6l2, Ercc8, Erfe, Erg28, Ergic1, Ergic2, Ergic3, Erh, Eri1, Eri2, Eri3, Erich1,
Erich2, Erlec1, Erlin1, Erlin2, Ermp1, Ern1, Ero1a, Ero1b, Erp29, Erp44, Errfi1, Esam, Esco1, Esco2, Esd, Esf1, Esp8, Espl1, Espn, Esr1, Esrp1, Esrp2, Esrra, Esrrb, Ess2,
Esyt1, Esyt2, Esyt3, Etaa1, Etf1, Etfa, Etfb, Etfbkmt, Etfdh, Etfrf1, Ethe1, Etl4, Etnk1, Etnk2, Etnppl, Ets1, Ets2, Etv1, Etv2, Etv3, Etv4, Etv5, Etv6, Eva1a, Eva1b,
Eva1c, Evc, Evc2, Evi5, Evi5l, Evl, Evpl, Evx1, Ewsr1, Exd1, Exd2, Exo1, Exo5, Exoc1, Exoc2, Exoc3, Exoc3l, Exoc3l4, Exoc4, Exoc5, Exoc6, Exoc6b, Exoc7, Exoc8, Exog,
Exosc1, Exosc10, Exosc2, Exosc3, Exosc4, Exosc5, Exosc7, Exosc8, Exosc9, Ext1, Ext2, Extl2, Extl3, Eya1, Eya2, Eya3, Eya4, Ezh1, Ezh2, Ezr, F11r, F13b, F2, F2r, F2rl1,
F3, F5, F8, F8a, Fa2h, Faah, Faap100, Faap20, Faap24, Fabp3, Fabp5, Fabp7, Fadd, Fads1, Fads2, Fads3, Fads6, Faf1, Faf2, Fah, Fahd1, Fahd2a, Faim, Fam107b, Fam110a,
Fam110b, Fam110c, Fam110d, Fam111a, Fam114a1, Fam114a2, Fam117a, Fam117b, Fam120a, Fam120b, Fam120c, Fam124a, Fam124b, Fam131a, Fam131b, Fam131c, Fam133b, Fam135a, Fam135b, Fam13a, Fam13b, Fam13c, Fam149a, Fam149b, Fam151a,
Fam151b, Fam161a, Fam161b, Fam162a, Fam163b, Fam167a, Fam168a, Fam168b, Fam169a, Fam169b, Fam171a1, Fam171a2, Fam171b, Fam174a, Fam174b, Fam174c, Fam178b, Fam181b, Fam184a, Fam185a, Fam187b, Fam193a, Fam193b, Fam199x, Fam204a,
Fam20a, Fam20b, Fam20c, Fam216a, Fam217b, Fam219a, Fam219b, Fam220a, Fam221a, Fam221b, Fam222a, Fam222b, Fam227a, Fam227b, Fam229a, Fam229b, Fam234a, Fam234b, Fam241a, Fam241b, Fam32a, Fam3a, Fam3c, Fam43a, Fam43b,
Fam50a, Fam50b, Fam53a, Fam53b, Fam53c, Fam72a, Fam76a, Fam76b, Fam78a, Fam78b, Fam81a, Fam89a, Fam89b, Fam8a1, Fam90a1b, Fam91a1, Fam98a, Fam98b, Fam98c, Fan1, Fanca, Fancb, Fancc, Fancd2, Fancd2os,
Fance, Fancg, Fanci, Fancl, Fancm, Fank1, Far1, Farp1, Farp2, Fars2, Farsa, Farsb, Fas, Fasn, Fastk, Fastkd1, Fastkd2, Fastkd3, Fat1, Fat2, Fau, Faxc, Fbf1, Fbh1, Fbl,
Fblim1, Fbll1, Fbln1, Fbln2, Fbln5, Fbln7, Fbn2, Fbrsl1, Fbxl12, Fbxl13, Fbxl14, Fbxl15, Fbxl16, Fbxl17, Fbxl18, Fbxl19, Fbxl2, Fbxl20, Fbxl21, Fbxl3, Fbxl4, Fbxl5, Fbxl6, Fbxl7, Fbxl8,
Fbxl9, Fbxo10, Fbxo11, Fbxo15, Fbxo16, Fbxo17, Fbxo2, Fbxo21, Fbxo22, Fbxo24, Fbxo25, Fbxo27, Fbxo3, Fbxo30, Fbxo31, Fbxo33, Fbxo34, Fbxo36, Fbxo38, Fbxo4, Fbxo40, Fbxo41, Fbxo42, Fbxo43, Fbxo44,
Fbxo45, Fbxo46, Fbxo47, Fbxo48, Fbxo5, Fbxo6, Fbxo7, Fbxo8, Fbxo9, Fbxw11, Fbxw17, Fbxw2, Fbxw4, Fbxw5, Fbxw7, Fbxw8, Fbxw9, Fcf1, Fcgbp, Fcgr2b, Fcho1, Fcho2, Fchsd1, Fchsd2, Fcmr,
Fcor, Fcrla, Fcrlb, Fcsk, Fdft1, Fdps, Fdx1, Fdx2, Fdxacb1, Fdxr, Fech, Fem1a, Fem1al, Fem1b, Fem1c, Fen1, Ferd3l, Fermt1, Fermt2, Ferry3, Fes, Fetub, Fev, Fez1, Fez2,
Fezf1, Fezf2, Ffar4, Fgd1, Fgd2, Fgd3, Fgd4, Fgd5, Fgd6, Fgf1, Fgf10, Fgf13, Fgf15, Fgf16, Fgf17, Fgf18, Fgf20, Fgf22, Fgf4, Fgf5, Fgf8, Fgf9, Fgfbp1, Fgfr1, Fgfr1op2,
Fgfr2, Fgfr3, Fgfrl1, Fggy, Fgl2, Fh1, Fhad1, Fhdc1, Fhip1b, Fhip2a, Fhip2b, Fhl2, Fhl3, Fhl4, Fhod3, Fibcd1, Fibp, Ficd, Fig4, Fign, Fignl1, Filip1, Filip1l, Fimp1, Fip1l1,
Fis1, Fitm2, Fiz1, Fkbp10, Fkbp11, Fkbp14, Fkbp15, Fkbp1a, Fkbp1b, Fkbp2, Fkbp3, Fkbp4, Fkbp5, Fkbp7, Fkbp8, Fkbp9, Fkrp, Fktn, Flacc1, Flad1, Flcn, Fli1, Flii, Flna, Flnb,
Flnc, Flot1, Flot2, Flrt2, Flrt3, Flt1, Flt3, Flt3l, Flvcr1, Flvcr2, Flywch1, Flywch2, Fmc1, Fmn1, Fmn2, Fmnl1, Fmnl2, Fmnl3, Fmo5, Fmr1, Fn1, Fn3k, Fn3krp, Fnbp1, Fnbp1l,
Fnbp4, Fndc10, Fndc11, Fndc3a, Fndc3b, Fndc3c1, Fndc4, Fndc5, Fnip1, Fnip2, Fnta, Fntb, Focad, Folr1, Fos, Fosb, Fosl1, Fosl2, Foxa1, Foxa2, Foxa3, Foxd2, Foxf1, Foxf2, Foxh1,
Foxi3, Foxj1, Foxj2, Foxj3, Foxk1, Foxk2, Foxl2, Foxm1, Foxn1, Foxn2, Foxn3, Foxn4, Foxo1, Foxo3, Foxo4, Foxo6, Foxp1, Foxp2, Foxp3, Foxp4, Foxq1, Foxr1, Foxr2, Foxred1, Foxred2,
Foxs1, Fpgs, Fpgt, Fra10ac1, Fras1, Frat1, Frat2, Frem1, Frg1, Frg2f1, Frmd4a, Frmd4b, Frmd5, Frmd6, Frmpd1, Frrs1l, Frs2, Frs3, Fry, Fryl, Frzb, Fsbp, Fscn1, Fscn2, Fsd1,
Fshb, Fsip1, Fst, Fstl1, Fstl3, Fstl4, Fstl5, Ftdc1, Fth1, Ftl1, Fto, Ftsj1, Ftsj3, Fubp1, Fubp3, Fuca1, Fuca2, Fundc1, Fundc2, Furin, Fus, Fut1, Fut10, Fut4, Fut8,
Fut9, Fuz, Fv1, Fxn, Fxr1, Fxr2, Fxyd2, Fxyd3, Fxyd4, Fyb1, Fyn, Fyttd1, Fzd1, Fzd10, Fzd2, Fzd3, Fzd4, Fzd5, Fzd6, Fzd7, Fzd8, Fzd9, Fzr1, G0s2, G2e3,
G3bp2, G6pc3, Gaa, Gab1, Gab2, Gabarap, Gabarapl1, Gabarapl2, Gabbr1, Gabpa, Gabpb1, Gabpb2, Gabra4, Gabrb1, Gabrb2, Gabrb3, Gabrd, Gabre, Gabrg3, Gabrp, Gad1, Gad2, Gadd45a, Gadd45b, Gadd45g,
Gadl1, Gak, Gal3st1, Gal3st3, Gale, Galk1, Galk2, Galns, Galnt1, Galnt10, Galnt11, Galnt12, Galnt13, Galnt16, Galnt17, Galnt18, Galnt2, Galnt4, Galnt9, Galr3, Galt, Gamt, Gan, Ganc, Gapdh,
Gapvd1, Gar1, Garem1, Garem2, Garin1b, Garin5a, Garnl3, Garre1, Gars1, Gart, Gas1, Gas2, Gas2l1, Gas2l3, Gas7, Gata2, Gata3, Gata3os, Gata3un, Gata4, Gata5, Gata6, Gatad1, Gatad2a, Gatad2b,
Gatb, Gatc, Gatd1, Gatd3a, Gatm, Gba1, Gba2, Gbe1, Gbf1, Gbp4, Gbp5, Gbx2, Gca, Gcat, Gcc1, Gcc2, Gcdh, Gcfc2, Gcgr, Gch1, Gck, Gckr, Gclc, Gclm, Gcn1,
Gcnt1, Gcnt2, Gcsh, Gda, Gde1, Gdf1, Gdf10, Gdf11, Gdf3, Gdf6, Gdf7, Gdf9, Gdi1, Gdi2, Gdnf, Gdpd1, Gdpd2, Gdpd5, Gdpgp1, Gem, Gemin2, Gemin4, Gemin5, Gemin6, Gemin7,
Gen1, Get1, Get3, Get4, Gfap, Gfer, Gfi1b, Gfm1, Gfm2, Gfod1, Gfod2, Gfpt1, Gfpt2, Gfra1, Gfra2, Gfra4, Gfus, Gga1, Gga2, Gga3, Ggact, Ggct, Ggcx, Ggh, Ggn,
Ggnbp1, Ggnbp2, Ggps1, Ggt1, Ggt7, Ggta1, Ghdc, Ghitm, Ghr, Gid4, Gid8, Gigyf1, Gigyf2, Gimap6, Gimap9, Gin1, Ginm1, Gins1, Gins2, Gins3, Gins4, Gip, Gipc1, Gipc2, Git1,
Git2, Gja1, Gja4, Gja5, Gjb1, Gjb2, Gjb3, Gjb4, Gjc1, Gjc2, Gjd2, Gk, Gk2, Gk5, Gkap1, Gkn3, Gla, Glb1, Glb1l, Glb1l2, Glcci1, Glce, Gldc, Gle1, Glg1,
Gli1, Gli2, Gli3, Glipr1, Glipr2, Glis1, Glis2, Glis3, Glmn, Glmp, Glo1, Glod4, Glp1r, Glra1, Glrb, Glrx2, Glrx3, Glrx5, Gls, Gls2, Glt1d1, Glt28d2, Glt8d1, Glt8d2, Gltp,
Glud1, Glul, Glyr1, Gm10190, Gm10203, Gm10295, Gm10382, Gm10406, Gm10428, Gm10447, Gm10549, Gm10643, Gm10644, Gm10654, Gm10699, Gm10715, Gm10717, Gm10718, Gm10719, Gm10720, Gm10722, Gm10762, Gm10801, Gm10840, Gm10941,
Gm11042, Gm11146, Gm11168, Gm11172, Gm11175, Gm11541, Gm11627, Gm11733, Gm11939, Gm12830, Gm13547, Gm14137, Gm14418, Gm15217, Gm16253, Gm19426, Gm20390, Gm20422, Gm20431, Gm20441, Gm20449, Gm20458, Gm20503, Gm20517, Gm20518,
Gm20521, Gm20532, Gm20604, Gm20695, Gm20708, Gm20715, Gm21083, Gm21738, Gm21863, Gm21974, Gm21981, Gm21985, Gm2237, Gm266, Gm26920, Gm26938, Gm26965, Gm27021, Gm27029, Gm28036, Gm28038, Gm28042, Gm28043, Gm28044, Gm28047,
Gm28051, Gm28539, Gm28557, Gm28778, Gm2897, Gm29394, Gm29427, Gm29609, Gm2a, Gm3164, Gm3248, Gm3336, Gm3411, Gm3468, Gm3625, Gm3667, Gm37240, Gm3739, Gm37988, Gm4131, Gm42674, Gm42688, Gm42878, Gm42957, Gm43517,
Gm43552, Gm43720, Gm43738, Gm4491, Gm4791, Gm4861, Gm49342, Gm49486, Gm5113, Gm5148, Gm527, Gm5444, Gm5447, Gm5464, Gm5468, Gm5475, Gm5617, Gm5627, Gm5941, Gm6034, Gm6658, Gm7008, Gm8113, Gm8206, Gm973,
Gm9776, Gm9903, Gm9918, Gm9922, Gm9925, Gm9936, Gm9945, Gm9949, Gm9955, Gm9958, Gm9978, Gm9996, Gmcl1, Gmds, Gmeb1, Gmeb2, Gmfb, Gmfg, Gmip, Gmnn, Gmppa, Gmppb, Gmpr, Gmpr2, Gmps,
Gna11, Gna12, Gna13, Gna14, Gna15, Gnai1, Gnai2, Gnai3, Gnal, Gnao1, Gnaq, Gnas, Gnat2, Gnaz, Gnb1, Gnb1l, Gnb2, Gnb4, Gne, Gng10, Gng12, Gng13, Gng2, Gng3, Gng5,
Gng7, Gng8, Gnl1, Gnl2, Gnl3, Gnl3l, Gnpat, Gnpda1, Gnpda2, Gnpnat1, Gnptab, Gnrhr, Gns, Golga1, Golga2, Golga3, Golga4, Golga5, Golga7, Golgb1, Golim4, Golm1, Golm2, Golph3, Golph3l,
Golt1b, Gon7, Gopc, Gorab, Gorasp1, Gorasp2, Gosr1, Gosr2, Got1, Got2, Gpaa1, Gpalpp1, Gpam, Gpank1, Gpat3, Gpat4, Gpatch1, Gpatch11, Gpatch2, Gpatch2l, Gpatch3, Gpatch4, Gpatch8, Gpbp1, Gpbp1l1,
Gpc1, Gpc2, Gpc3, Gpc4, Gpc5, Gpc6, Gpcpd1, Gpd1l, Gpd2, Gphn, Gphr, Gpi1, Gpkow, Gpld1, Gpm6b, Gpn2, Gpn3, Gpr107, Gpr108, Gpr137, Gpr137b, Gpr137c, Gpr139, Gpr146, Gpr152,
Gpr153, Gpr155, Gpr156, Gpr157, Gpr158, Gpr160, Gpr173, Gpr176, Gpr180, Gpr19, Gpr20, Gpr25, Gpr27, Gpr3, Gpr37l1, Gpr4, Gpr45, Gpr63, Gpr75, Gpr83, Gpr85, Gprasp1, Gprasp2, Gprasp3, Gprc5a,
Gprc5b, Gprc5c, Gprin3, Gps1, Gps2, Gpsm1, Gpsm2, Gpt, Gpt2, Gpx1, Gpx3, Gpx4, Gpx8, Gramd1a, Gramd1b, Gramd2a, Gramd2b, Gramd4, Grap2, Grb10, Grb14, Grb2, Grb7, Grcc10, Greb1,
Greb1l, Grem1, Grem2, Grhl1, Grhl2, Grhl3, Grhpr, Gria2, Gria3, Gria4, Grid1, Grid2ip, Grifin, Grik2, Grik3, Grik4, Grin1, Grin2a, Grin2c, Grin2d, Grin3a, Grina, Grip1, Grip2, Gripap1,
Grk2, Grk3, Grk4, Grk5, Grk6, Grm1, Grm2, Grm4, Grm8, Grn, Grpel1, Grpel2, Grsf1, Grtp1, Grwd1, Gsap, Gsc, Gsc2, Gscdt, Gsdme, Gse1, Gsk3a, Gsk3b, Gskip, Gsn,
Gspt1, Gspt2, Gss, Gsta4, Gstcd, Gstk1, Gstm1, Gstm4, Gstm5, Gstm7, Gsto1, Gsto2, Gstp1, Gstt2, Gstt3, Gstz1, Gsx1, Gtf2a1, Gtf2a2, Gtf2b, Gtf2e1, Gtf2e2, Gtf2f1, Gtf2f2, Gtf2h1,
Gtf2h2, Gtf2h3, Gtf2h4, Gtf2h5, Gtf2i, Gtf2ird1, Gtf3a, Gtf3c1, Gtf3c2, Gtf3c3, Gtf3c4, Gtf3c5, Gtf3c6, Gtpbp1, Gtpbp10, Gtpbp2, Gtpbp3, Gtpbp4, Gtpbp6, Gtpbp8, Gtse1, Gtsf1, Guca2a, Gucd1, Gucy1a2,
Gucy1b1, Gucy2f, Guf1, Guk1, Gulo, Gulp1, Gxylt1, Gyg1, Gypa, Gys1, Gzf1, Gzmm, H13, H19, H1f0, H1f1, H1f10, H1f2, H1f3, H1f4, H1f5, H1f8, H2-K1, H2-Ob, H2-T13,
H2-T22, H2-T24, H2ac1, H2ac11, H2ac12, H2ac13, H2ac15, H2ac18, H2ac20, H2ac21, H2ac22, H2ac23, H2ac25, H2ac4, H2ac6, H2ac7, H2ac8, H2aj, H2ax, H2az1, H2az2, H2bc12, H2bc14, H2bc18, H2bc21,
H2bc22, H2bc27, H2bc3, H2bc4, H2bc7, H3-3a, H3c1, H3c2, H4c1, H6pd, Habp4, Hacd1, Hacd2, Hacd3, Hace1, Hacl1, Hacl2, Hadh, Hadha, Hadhb, Hagh, Haghl, Hal, Hand1, Hapln1,
Hapln2, Hapln3, Hapln4, Harbi1, Hars1, Hars2, Has2, Has3, Haspin, Hat1, Haus1, Haus2, Haus3, Haus4, Haus5, Haus6, Haus7, Haus8, Havcr2, Hax1, Hbegf, Hbp1, Hbs1l, Hccs, Hcfc1r1,
Hcfc2, Hck, Hcls1, Hcn1, Hcn2, Hcn3, Hcn4, Hcrtr1, Hdac1, Hdac10, Hdac11, Hdac4, Hdac5, Hdac6, Hdac7, Hdac9, Hdc, Hddc2, Hddc3, Hdgf, Hdgfl2, Hdhd2, Hdhd3, Hdhd5, Hdlbp,
Hdx, Heatr1, Heatr3, Heatr5a, Heatr5b, Heatr6, Hebp1, Hebp2, Heca, Hectd1, Hectd2, Hectd3, Hectd4, Hecw2, Heg1, Helb, Hells, Helq, Helt, Helz, Helz2, Hemk1, Hemk2, Henmt1, Hepacam2,
Heph, Herc1, Herc2, Herc3, Herc4, Herc6, Herpud1, Herpud2, Hes1, Hes6, Hexa, Hexb, Hexd, Hexim1, Hexim2, Hey2, Heyl, Hfm1, Hgf, Hgfac, Hgh1, Hgs, Hgsnat, Hhatl, Hhex,
Hhip, Hhipl1, Hibadh, Hibch, Hic1, Hic2, Hid1, Hif1a, Hif1an, Hif3a, Higd1a, Higd2a, Hikeshi, Hilpda, Hinfp, Hint1, Hint2, Hint3, Hip1, Hip1r, Hipk1, Hipk2, Hipk3, Hira, Hirip3,
Hist1h2ap, Hivep1, Hivep2, Hivep3, Hjurp, Hk1, Hk2, Hlcs, Hlf, Hltf, Hlx, Hmbox1, Hmces, Hmcn1, Hmcn2, Hmg20a, Hmg20b, Hmga1, Hmga2, Hmgb1, Hmgb2, Hmgb3, Hmgcl, Hmgcll1, Hmgcr,
Hmgn1, Hmgn2, Hmgxb3, Hmgxb4, Hmmr, Hmox1, Hmox2, Hmx1, Hmx2, Hmx3, Hnf4a, Hnrnpa0, Hnrnpa1, Hnrnpa2b1, Hnrnpab, Hnrnpc, Hnrnpd, Hnrnpdl, Hnrnpf, Hnrnph1, Hnrnph2, Hnrnph3, Hnrnpk, Hnrnpl, Hnrnpll,
Hnrnpm, Hnrnpr, Hnrnpu, Hnrnpul1, Hnrnpul2, Hoatz, Hoga1, Homer1, Homer2, Homer3, Homez, Hook1, Hook2, Hook3, Hopx, Hormad1, Hormad2, Hoxa1, Hoxa4, Hoxa5, Hoxa7, Hoxb1, Hoxb3, Hoxb5, Hoxb9,
Hoxc10, Hoxc13, Hoxc5, Hoxc9, Hoxd1, Hoxd10, Hoxd11, Hoxd13, Hoxd3, Hoxd8, Hp1bp3, Hpca, Hpcal1, Hpcal4, Hpdl, Hpf1, Hpgd, Hpn, Hps1, Hps3, Hps4, Hps5, Hps6, Hpse, Hpx,
Hras, Hrh1, Hrh2, Hrh3, Hrk, Hrob, Hs1bp3, Hs2st1, Hs3st1, Hs3st2, Hs3st3a1, Hs3st3b1, Hs3st4, Hs3st5, Hs3st6, Hs6st1, Hs6st3, Hsbp1, Hscb, Hsd11b2, Hsd17b11, Hsd17b12, Hsd17b14, Hsd17b4, Hsd17b7,
Hsd17b8, Hsd3b1, Hsd3b7, Hsdl1, Hsdl2, Hsf1, Hsf2, Hsf2bp, Hsf3, Hsf4, Hsf5, Hsp90aa1, Hsp90ab1, Hsp90b1, Hspa12a, Hspa12b, Hspa13, Hspa14, Hspa1b, Hspa2, Hspa4, Hspa4l, Hspa5, Hspa8, Hspa9,
Hspb1, Hspb6, Hspb7, Hspb8, Hspb9, Hspbap1, Hspbp1, Hspd1, Hspe1, Hspg2, Hsph1, Htatsf1, Htr1a, Htr1b, Htr1d, Htr3a, Htr3b, Htr5a, Htr6, Htr7, Htra1, Htra2, Htra3, Hunk, Hus1,
Huwe1, Hvcn1, Hyal1, Hyal2, Hyal3, Hycc1, Hycc2, Hydin, Hyi, Hykk, Hyls1, Hyou1, Hypk, Iah1, Iars1, Iars2, Iba57, Ibtk, Ica1, Ica1l, Icam1, Ice1, Ice2, Icmt, Icosl,
Id2, Id3, Id4, Idh1, Idh3a, Idh3b, Idh3g, Idi1, Idnk, Ido1, Ido2, Ids, Idua, Ier2, Ier3, Ier3ip1, Ier5, Ier5l, Iffo1, Iffo2, Ifi203, Ifi204, Ifi211, Ifi27, Ifi27l2b,
Ifi30, Ifi35, Ifih1, Ifit2, Ifitm1, Ifitm10, Ifitm2, Ifitm3, Ifitm7, Ifnar1, Ifngr1, Ifngr2, Ifnlr1, Ifrd1, Ifrd2, Ift122, Ift140, Ift172, Ift20, Ift22, Ift25, Ift27, Ift38, Ift46, Ift52,
Ift54, Ift56, Ift57, Ift74, Ift80, Ift81, Ift88, Iftap, Igdcc3, Igdcc4, Igf1, Igf1r, Igf2, Igf2bp1, Igf2bp2, Igf2bp3, Igf2r, Igfals, Igfbp2, Igfbp3, Igfbp4, Igfbp5, Ighmbp2, Ighv8-2, Igkv1-117,
Igkv2-137, Igkv3-3, Igkv5-39, Igkv5-43, Iglj1, Iglj3, Iglj3p, Iglon5, Igsf1, Igsf10, Igsf11, Igsf3, Igsf8, Igsf9, Igsf9b, Iigp1, Ik, Ikbip, Ikbkb, Ikbkg, Ikzf2, Ikzf3, Ikzf4, Ikzf5, Il10ra,
Il10rb, Il11ra1, Il12a, Il12b, Il13ra1, Il15ra, Il17d, Il17ra, Il17rc, Il17rd, Il17re, Il1a, Il1r1, Il1r2, Il1rap, Il1rapl1, Il1rl1, Il1rl2, Il1rn, Il2, Il20ra, Il22ra1, Il23a, Il2rb, Il33,
Il34, Il3ra, Il4i1, Il4ra, Il6ra, Il6st, Il7, Il9, Il9r, Ildr1, Ildr2, Ilf2, Ilf3, Ilk, Ilkap, Ilrun, Immp1l, Immp2l, Immt, Imp4, Impa1, Impa2, Impact, Impdh1, Impdh2,
Impg1, Ina, Inafm1, Inafm2, Inava, Inca1, Incenp, Inf2, Ing1, Ing2, Ing3, Ing4, Ing5, Inha, Inhca, Inip, Inka1, Inka2, Ino80, Ino80b, Ino80c, Ino80d, Ino80e, Inpp4a, Inpp4b,
Inpp5a, Inpp5b, Inpp5d, Inpp5e, Inpp5f, Inpp5k, Inppl1, Insc, Insig1, Insig2, Insl6, Insm1, Insr, Insyn1, Insyn2a, Ints1, Ints10, Ints11, Ints12, Ints13, Ints14, Ints2, Ints3, Ints4, Ints5,
Ints6, Ints6l, Ints7, Ints8, Ints9, Intu, Invs, Ip6k1, Ip6k2, Ipcef1, Ipmk, Ipo11, Ipo13, Ipo4, Ipo5, Ipo7, Ipo8, Ipo9, Ipp, Ippk, Iqank1, Iqcb1, Iqcc, Iqcg, Iqch,
Iqck, Iqgap1, Iqgap2, Iqgap3, Iqsec1, Iqsec3, Irag1, Irag2, Irak1, Irak1bp1, Irak2, Irak4, Ireb2, Irf1, Irf2, Irf2bp1, Irf2bp2, Irf2bpl, Irf3, Irf5, Irf6, Irf8, Irf9, Irgm1, Irgq,
Irs1, Irs2, Irs4, Irx1, Irx2, Irx3, Irx5, Irx6, Isca1, Isca2, Iscu, Isg20, Isg20l2, Isl1, Isl2, Islr2, Ism1, Ism2, Isoc1, Isoc2a, Ist1, Isy1, Isyna1, Itch, Itfg1,
Itfg2, Itga1, Itga11, Itga2b, Itga3, Itga5, Itga6, Itga7, Itga8, Itga9, Itgal, Itgav, Itgb1, Itgb1bp1, Itgb3, Itgb3bp, Itgb4, Itgb5, Itgb8, Itgbl1, Itih3, Itm2a, Itm2b, Itm2c, Itpa,
Itpk1, Itpka, Itpkc, Itpr1, Itpr2, Itpr3, Itprid2, Itprip, Itpripl1, Itpripl2, Itsn1, Itsn2, Ivd, Ivl, Ivns1abp, Iws1, Izumo1r, Izumo2, Izumo4, Jade1, Jade2, Jade3, Jag1, Jag2, Jagn1,
Jak1, Jak2, Jak3, Jakmip1, Jakmip2, Jakmip3, Jam2, Jam3, Jarid2, Jazf1, Jcad, Jdp2, Jhy, Jkamp, Jmjd1c, Jmjd4, Jmjd6, Jmjd7, Jmjd8, Jmy, Josd1, Josd2, Jph1, Jph2, Jph3,
Jpt1, Jpt2, Jrk, Jtb, Jun, Junb, Jup, Kalrn, Kank1, Kank2, Kank3, Kank4, Kansl1, Kansl1l, Kansl2, Kansl3, Kantr, Kars1, Kat14, Kat2a, Kat5, Kat6a, Kat6b, Kat7, Kat8,
Katna1, Katnal1, Katnb1, Katnbl1, Katnip, Kazald1, Kazn, Kbtbd11, Kbtbd12, Kbtbd13, Kbtbd2, Kbtbd3, Kbtbd4, Kbtbd6, Kbtbd7, Kbtbd8, Kcmf1, Kcna2, Kcna3, Kcna4, Kcna6, Kcnab1, Kcnab2, Kcnb1, Kcnb2,
Kcnc1, Kcnc3, Kcnc4, Kcne3, Kcnf1, Kcng1, Kcng3, Kcnh1, Kcnh2, Kcnh3, Kcnh4, Kcnh5, Kcnh6, Kcnh7, Kcnh8, Kcnip2, Kcnip3, Kcnip4, Kcnj10, Kcnj11, Kcnj12, Kcnj2, Kcnj3, Kcnj4, Kcnj6,
Kcnj8, Kcnj9, Kcnk12, Kcnk13, Kcnk16, Kcnk2, Kcnk3, Kcnk5, Kcnk6, Kcnma1, Kcnmb4, Kcnn1, Kcnn2, Kcnn3, Kcnn4, Kcnq1, Kcnq2, Kcnq3, Kcnq4, Kcnq5, Kcns1, Kcns2, Kcns3, Kcnt1, Kcnt2,
Kcp, Kctd10, Kctd12, Kctd13, Kctd14, Kctd15, Kctd17, Kctd18, Kctd19, Kctd2, Kctd20, Kctd21, Kctd3, Kctd5, Kctd6, Kctd7, Kctd8, Kctd9, Kdelr1, Kdelr2, Kdf1, Kdg4, Kdm1a, Kdm1b, Kdm2b,
Kdm3a, Kdm3b, Kdm4a, Kdm4b, Kdm4c, Kdm4d, Kdm5a, Kdm5b, Kdm5c, Kdm6a, Kdm6b, Kdm7a, Kdm8, Kdr, Kdsr, Keap1, Kera, Khdc4, Khdrbs1, Khdrbs2, Khdrbs3, Khk, Khnyn, Khsrp, Kiaa0100,
Kiaa0895, Kiaa1522, Kidins220, Kif11, Kif13a, Kif13b, Kif14, Kif15, Kif16b, Kif17, Kif18a, Kif18b, Kif19a, Kif1a, Kif1b, Kif1c, Kif20a, Kif20b, Kif21a, Kif21b, Kif22, Kif23, Kif24, Kif26a, Kif2a,
Kif2c, Kif3a, Kif3b, Kif3c, Kif5b, Kif5c, Kif6, Kif7, Kif9, Kifap3, Kifbp, Kifc1, Kifc2, Kifc3, Kifc5b, Kin, Kirrel1, Kirrel2, Kirrel3, Kiss1r, Kit, Kitl, Kiz, Kl, Klc1,
Klc2, Klc3, Klc4, Klf10, Klf11, Klf13, Klf14, Klf15, Klf16, Klf2, Klf3, Klf4, Klf5, Klf7, Klf8, Klf9, Klhdc1, Klhdc10, Klhdc2, Klhdc3, Klhdc4, Klhdc8a, Klhdc8b, Klhl1, Klhl10,
Klhl11, Klhl12, Klhl13, Klhl15, Klhl17, Klhl18, Klhl2, Klhl20, Klhl21, Klhl22, Klhl24, Klhl25, Klhl26, Klhl28, Klhl29, Klhl30, Klhl32, Klhl34, Klhl35, Klhl36, Klhl38, Klhl4, Klhl42, Klhl5, Klhl6,
Klhl7, Klhl8, Klhl9, Klk1, Klk10, Klk11, Klk1b22, Klk4, Klk8, Klra1, Klra2, Klrc1, Klrg1, Kmt2a, Kmt2b, Kmt2d, Kmt2e, Kmt5a, Kmt5b, Kmt5c, Kncn, Kndc1, Knl1, Knop1, Knstrn,
Kntc1, Kpna1, Kpna2, Kpna3, Kpna4, Kpna6, Kpnb1, Kptn, Krabd3, Kras, Krcc1, Kremen1, Kri1, Krit1, Krr1, Krt13, Krt14, Krt16, Krt17, Krt18, Krt33a, Krt42, Krt5, Krt6a, Krt7,
Krt71, Krt8, Krt80, Krt86, Krtap1-5, Krtap10-27, Krtap10-29, Krtap10-34, Krtap12-20, Krtap13-23, Krtap2-22, Krtap4-16, Krtap4-25, Krtap5-21, Krtcap2, Krtcap3, Ksr1, Ksr2, Kti12, Ktn1, Kxd1, Kyat3, Kynu, L1td1, L2hgdh,
L3hypdh, L3mbtl1, L3mbtl2, L3mbtl3, Lacc1, Lactb, Lactb2, Lag3, Lage3, Lama1, Lama3, Lama4, Lama5, Lamb1, Lamb2, Lamb3, Lamc1, Lamc2, Lamc3, Lamp1, Lamp2, Lamp3, Lamp5, Lamtor1, Lamtor2,
Lamtor3, Lamtor4, Lamtor5, Lancl2, Lap3, Laptm4a, Laptm4b, Laptm5, Large1, Large2, Larp1, Larp1b, Larp4, Larp4b, Larp6, Larp7, Lars1, Lars2, Las1l, Lasp1, Lats1, Lats2, Layn, Lbh, Lbhd1,
Lbhd2, Lbr, Lbx1, Lca5, Lca5l, Lce1f, Lck, Lclat1, Lcmt1, Lcmt2, Lcor, Lcorl, Lcp1, Ldaf1, Ldah, Ldb1, Ldb2, Ldha, Ldhb, Ldhd, Ldlr, Ldlrad3, Ldlrad4, Ldlrap1, Lect2,
Lef1, Lefty1, Lefty2, Lekr1, Lemd1, Lemd2, Lemd3, Leng8, Leng9, Leo1, Leprot, Letm1, Letm2, Letmd1, Lfng, Lgals1, Lgals2, Lgals4, Lgals8, Lgalsl, Lgi2, Lgi4, Lgmn, Lgr4, Lgr5,
Lgr6, Lhfpl2, Lhfpl4, Lhfpl5, Lhfpl6, Lhfpl7, Lhpp, Lhx1, Lhx2, Lhx3, Lhx4, Lhx5, Lhx6, Lhx9, Lias, Liat1, Lif, Lifr, Lig1, Lig3, Lig4, Lima1, Limch1, Limd1, Limd2,
Limk1, Limk2, Lims1, Lin28a, Lin37, Lin52, Lin54, Lin7a, Lin7b, Lin7c, Lin9, Lingo1, Lingo2, Lins1, Lipe, Liph, Lipt1, Lipt2, Litaf, Lix1, Lix1l, Llgl1, Llgl2, Llph, Lman1,
Lman2, Lman2l, Lmbr1, Lmbr1l, Lmbrd1, Lmbrd2, Lmcd1, Lmf1, Lmf2, Lmln, Lmna, Lmnb1, Lmnb2, Lmo1, Lmo2, Lmo4, Lmo7, Lmod1, Lmtk2, Lmtk3, Lnpep, Lnpk, Lnx2, Lonp1, Lonp2,
Lonrf1, Lox, Loxhd1, Loxl1, Loxl3, Loxl4, Lpar1, Lpar2, Lpar3, Lpar5, Lpar6, Lpcat1, Lpcat2, Lpcat3, Lpcat4, Lpgat1, Lpin1, Lpin2, Lpin3, Lpo, Lpp, Lratd1, Lratd2, Lrba, Lrch1,
Lrch3, Lrch4, Lrfn1, Lrfn2, Lrfn3, Lrfn4, Lrfn5, Lrguk, Lrig1, Lrig2, Lrig3, Lrit3, Lrmda, Lrp1, Lrp10, Lrp11, Lrp12, Lrp1b, Lrp2, Lrp2bp, Lrp3, Lrp4, Lrp5, Lrp6, Lrp8,
Lrpap1, Lrpprc, Lrr1, Lrrc1, Lrrc10b, Lrrc14, Lrrc15, Lrrc18, Lrrc2, Lrrc20, Lrrc23, Lrrc24, Lrrc27, Lrrc28, Lrrc3, Lrrc34, Lrrc36, Lrrc38, Lrrc3b, Lrrc4, Lrrc40, Lrrc41, Lrrc42, Lrrc46, Lrrc47,
Lrrc49, Lrrc4c, Lrrc51, Lrrc56, Lrrc57, Lrrc58, Lrrc59, Lrrc61, Lrrc63, Lrrc7, Lrrc73, Lrrc75a, Lrrc8a, Lrrc8b, Lrrc8c, Lrrc8d, Lrrc9, Lrrcc1, Lrrfip1, Lrrfip2, Lrriq1, Lrriq3, Lrriq4, Lrrk1, Lrrk2,
Lrrn1, Lrrn4, Lrrn4cl, Lrrtm3, Lrsam1, Lrtm1, Lrtm2, Lrwd1, Lsamp, Lsg1, Lsm1, Lsm10, Lsm11, Lsm12, Lsm14a, Lsm14b, Lsm2, Lsm3, Lsm4, Lsm5, Lsm6, Lsm7, Lsm8, Lsp1, Lsr,
Lss, Lta4h, Ltb, Ltb4r1, Ltbp1, Ltbp2, Ltbp4, Ltbr, Ltk, Ltn1, LTO1, Ltv1, Luc7l, Luc7l2, Luc7l3, Lurap1, Lurap1l, Luzp1, Lxn, Ly6d, Ly6e, Ly6g5b, Ly6g6c, Ly6g6e, Ly6g6g,
Ly6k, Ly75, Lyar, Lynx1, Lypd1, Lypd2, Lypd3, Lypd4, Lypd6, Lypd6b, Lypd8l, Lypla1, Lypla2, Lyplal1, Lyrm1, Lyrm2, Lyrm4, Lyrm7, Lyrm9, Lyset, Lysmd1, Lysmd2, Lysmd3, Lysmd4, Lyst,
Lyzl4, Lyzl6, Lzic, Lztfl1, Lztr1, Lzts1, Lzts2, Lzts3, M1ap, M6pr, Mab21l2, Mab21l3, Macf1, Macir, Maco1, Macrod1, Macrod2, Macroh2a1, Mad1l1, Mad2l1, Mad2l1bp, Mad2l2, Madcam1, Madd, Maea,
Mael, Maf, Maf1, Mafa, Mafb, Maff, Mafg, Mafk, Mageb16, Mageb3, Maged1, Maged2, Mageh1, Magel2, Magi1, Magi2, Magi3, Magoh, Magohb, Magt1, Maip1, Mak, Mak16, Mal, Mal2,
Malsu1, Malt1, Maml1, Maml2, Maml3, Mamstr, Man1a, Man1a2, Man1b1, Man1c1, Man2a1, Man2a2, Man2b2, Man2c1, Manba, Manbal, Manea, Maneal, Manf, Maoa, Map10, Map1a, Map1b, Map1lc3a, Map1lc3b,
Map1s, Map2, Map2k1, Map2k2, Map2k3, Map2k4, Map2k5, Map2k7, Map3k1, Map3k10, Map3k11, Map3k12, Map3k14, Map3k15, Map3k2, Map3k20, Map3k21, Map3k3, Map3k4, Map3k5, Map3k6, Map3k7, Map3k8, Map3k9, Map4,
Map4k1, Map4k2, Map4k3, Map4k4, Map4k5, Map6, Map6d1, Map7, Map7d1, Map7d2, Map7d3, Map9, Mapda, Mapk1, Mapk10, Mapk11, Mapk12, Mapk13, Mapk14, Mapk15, Mapk1ip1, Mapk1ip1l, Mapk3, Mapk4, Mapk6,
Mapk7, Mapk8, Mapk8ip1, Mapk8ip2, Mapk8ip3, Mapk9, Mapkap1, Mapkapk2, Mapkapk3, Mapkapk5, Mapkbp1, Mapre1, Mapre2, Mapre3, Mapt, Marchf1, Marchf10, Marchf11, Marchf2, Marchf3, Marchf4, Marchf5, Marchf6, Marchf7, Marchf8,
Marchf9, Marcks, Marcksl1, Marf1, Mark2, Mark3, Mark4, Mars1, Mars2, Marveld1, Marveld2, Marveld3, Maskbp3, Masp1, Mast1, Mast2, Mast3, Mast4, Mastl, Mat2a, Mat2b, Matcap1, Matk, Matn1, Matn2,
Matn3, Matr3, Mau2, Mavs, Max, Mb, Mb21d2, Mbd2, Mbd3, Mbd4, Mbd5, Mbd6, Mbip, Mblac2, Mbnl1, Mbnl2, Mbnl3, Mboat1, Mboat2, Mboat7, Mbp, Mbtd1, Mbtps1, Mbtps2, Mc1r,
Mc3r, Mc5r, Mcam, Mcat, Mcc, Mccc1, Mccc2, Mcee, Mcf2, Mcf2l, Mcfd2, Mcl1, Mcm2, Mcm3, Mcm3ap, Mcm4, Mcm6, Mcm7, Mcm8, Mcmbp, Mcoln1, Mcoln2, Mcoln3, Mcph1, Mcrip1,
Mcrip2, Mcrs1, Mctp1, Mctp2, Mcts1, Mcts2, Mcu, Mcur1, Mdc1, Mdfi, Mdfic, Mdga1, Mdh1, Mdh1b, Mdh2, Mdk, Mdm2, Mdm4, Mdn1, Mdp1, Me1, Me2, Mea1, Meaf6, Meak7,
Mecom, Mecp2, Mecr, Med1, Med10, Med11, Med12, Med12l, Med13, Med13l, Med14, Med15, Med16, Med17, Med18, Med20, Med21, Med22, Med25, Med26, Med27, Med28, Med29, Med30, Med31,
Med4, Med6, Med7, Med8, Med9, Mef2a, Mef2b, Mef2c, Mef2d, Megf10, Megf11, Megf6, Megf8, Megf9, Mei1, Mei4, Meig1, Meioc, Meiosin, Meis1, Meis2, Meis3, Melk, Memo1, Men1,
Mepce, Mertk, Mesd, Mesp2, Mest, Met, Metap1, Metap1d, Metap2, Metrn, Mettl1, Mettl13, Mettl14, Mettl15, Mettl16, Mettl17, Mettl18, Mettl2, Mettl21a, Mettl22, Mettl23, Mettl25, Mettl25b, Mettl26, Mettl28,
Mettl3, Mettl4, Mettl5, Mettl6, Mettl8, Mettl9, Mex3a, Mex3b, Mex3c, Mex3d, Mfap1a, Mfap1b, Mfap2, Mfap3, Mfap3l, Mfap4, Mff, Mfge8, Mfhas1, Mfn1, Mfn2, Mfng, Mfsd1, Mfsd11, Mfsd12,
Mfsd2b, Mfsd6l, Mfsd8, Mga, Mgarp, Mgat1, Mgat2, Mgat3, Mgat4a, Mgat4b, Mgat5, Mgat5b, Mgll, Mgme1, Mgmt, Mgst2, Mgst3, Mia2, Mia3, Mib1, Mib2, Mical1, Mical2, Mical3, Micall1,
Micall2, Micos10, Micos13, Micu1, Micu2, Mid1, Mid1ip1, Mideas, Midn, Mief1, Mief2, Mien1, Mier1, Mier2, Mier3, Mif, Mif4gd, Miga1, Miga2, Miip, Mims1, Mims2, Mindy1, Mindy2, Mindy4
